Organism: Mus musculus
Source: Alliance of Genome Resources curated wild-type expression
Aspect: anatomical structure

Genes expressed here (3):
- Mfap2 (microfibrillar-associated protein 2): (TS28, immunohistochemistry) PMID:26405179
- Fbn1 (fibrillin 1): (TS28, immunohistochemistry) PMID:30201140; (TS28, immunohistochemistry) PMID:26405179
- Fbn2 (fibrillin 2): (TS28, immunohistochemistry) PMID:26405179; (TS28, immunohistochemistry) PMID:30201140

Structure: ciliary zonule
Identifier: EMAPA:38169
Parent terms: part of eye anterior segment
